Disease: RAS-ASSOCIATED AUTOIMMUNE LEUKOPROLIFERATIVE DISORDER
Species: Homo sapiens
Database: DisGeNET, all sources
UMLS: C2674723
Class: Disease or Syndrome

Score 0.3 or more (2):
NRAS, KRAS

Score 0.1 to 0.3 (3):
- FAS (Fas cell surface death receptor)
- FASLG (Fas ligand)
- CASP10 (caspase 10)

Score below 0.1, mostly text-mined (1):
MME
